Organism: Homo sapiens
Source: Enrichr library Enrichr Users Contributed Lists 2020
Set type: gene lists contributed by users
Resource: https://maayanlab.cloud/Enrichr

Up-regulated or higher (37):
- ACSL4 (acyl-CoA synthetase long chain family member 4)
- CCL20 (C-C motif chemokine ligand 20)
- CMPK2 (cytidine/uridine monophosphate kinase 2)
- CXCL1 (C-X-C motif chemokine ligand 1)
- CXCL2 (C-X-C motif chemokine ligand 2)
- CXCL3 (C-X-C motif chemokine ligand 3)
- DDX60 (DExD/H-box helicase 60)
- DKK1 (dickkopf Wnt signaling pathway inhibitor 1)
- DTX3L (deltex E3 ubiquitin ligase 3L)
- EDN1 (endothelin 1)
- IFI35 (interferon induced protein 35)
- IFI44 (interferon induced protein 44)
- IFI44L (interferon induced protein 44 like)
- IFIT1 (interferon induced protein with tetratricopeptide repeats 1)
- IFIT1B (interferon induced protein with tetratricopeptide repeats 1B)
- IFIT3 (interferon induced protein with tetratricopeptide repeats 3)
- IRF7 (interferon regulatory factor 7)
- ISG15 (ISG15 ubiquitin like modifier)
- MNDA (myeloid cell nuclear differentiation antigen)
- MX1 (MX dynamin like GTPase 1)
- MX2 (MX dynamin like GTPase 2)
- OAS1 (2'-5'-oligoadenylate synthetase 1)
- OAS2 (2'-5'-oligoadenylate synthetase 2)
- OAS3 (2'-5'-oligoadenylate synthetase 3)
- PARP12 (poly(ADP-ribose) polymerase family member 12)
- PARP9 (poly(ADP-ribose) polymerase family member 9)
- PNPT1 (polyribonucleotide nucleotidyltransferase 1)
- PYHIN1 (pyrin and HIN domain family member 1)
- SAMD9L (sterile alpha motif domain containing 9 like)
- SP110 (SP110 nuclear body protein)
- STAT1 (signal transducer and activator of transcription 1)
- TYMP (thymidine phosphorylase)
- USP18 (ubiquitin specific peptidase 18)
- USP41P (ubiquitin specific peptidase 41, pseudogene)
- WDR43 (WD repeat domain 43)
- XAF1 (XIAP associated factor 1)
- ZNFX1 (zinc finger NFX1-type containing 1)

Gene set: Tazarotene-Down Sars-Cov-2-S3-3
